# negative regulation of transmembrane receptor protein serine/threonine kinase signaling pathway (GO:0090101)

Organism: Caenorhabditis elegans
Source: WormEnrichr library GO Biological Process 2018
Set type: genes annotated to a Gene Ontology biological process

Genes (10):
lon-2, che-3, daf-4, unc-2, egl-4, lon-1, che-2, spg-20, daf-5, bra-1
